hydrogen peroxide catabolic process
Homo sapiens, Harmonizome dataset GO Biological Process Annotations 2023

The chemical reactions and pathways resulting in the breakdown of hydrogen peroxide (H2O2). (Gene Ontology, GO_0042744)

Link: http://amigo.geneontology.org/amigo/term/GO_0042744
Set type: biological process
Association: gene-biological process associations from curated gene annotations
Measurement: association by literature curation

Genes (21):
HBA1, PRDX3, GPX1, HBQ1, PRDX5, HBG2, PXDNL, HBB, GPX3, CAT, HBD, PRDX2, MPO, PRDX4, HBG1, APOA4, HBE1, PRDX1, PXDN, HBM, HBZ
